Organism: Homo sapiens
Source: Harmonizome dataset GeneRIF Biological Term Annotations
Set type: biological term
Association: gene-biological term associations from literature-supported statements describing functions of genes
Measurement: association by literature curation

Genes (14):
MAPK8, TLR4, TLR2, TAP1, MAPK3, IL10, MAPK1, IL6, IL17A, HLA-DQB1, CYP1A1, HLA-DRB1, TAP2, MAPK14

Set: echinococcosis
A parasitic helminthiasis infectious disease that involves parasitic infection of humans and domestic animals caused by the larval stages of tapeworms of the genus Echinococcus in the liver, lungs, spleen, brain, heart and kidneys. (Human Disease Ontology, DOID_1496)
